Set: amnioserosa formation (GO:0007378)
Species: Drosophila melanogaster
Database: FlyEnrichr library GO Biological Process GeneRIF
Set type: genes linked to the term through PubMed papers that mention both

Genes (12):
- Alk (Anaplastic lymphoma kinase)
- alpha-Cat (alpha Catenin)
- aPKC (atypical protein kinase C)
- baz (bazooka)
- crb (crumbs)
- cv-2 (crossveinless 2)
- egr (eiger)
- Mbs (Myosin binding subunit)
- opa (odd paired)
- par-6 (par-6)
- shg (shotgun)
- zen (zerknullt)
